microRNA set: RP11-397E7.4
Species: Homo sapiens
Database: miEAA, NPInter mature

microRNAs (4):
hsa-miR-135b-5p hsa-miR-149-3p hsa-miR-3064-3p hsa-miR-6504-3p
